Organism: Homo sapiens
Source: Alliance of Genome Resources disease annotations
Evidence codes: IAGP association of genotype and phenotype

Associated genes (1):
- HNRNPA1 (heterogeneous nuclear ribonucleoprotein A1): implicated, IAGP

Disease: distal myopathy 3
A distal myopathy that is characterized by adult onset of slowly progressive distal muscular weakness and atrophy affecting the upper and lower limbs, leading to difficulties using the hands and walking difficulties and that has significant linkage to 2 distinct regions on chromosomes 8p22-q11 and 12q13-q22 and that has material basis in heterozygous mutation in the HNRNPA1 gene on chromosome 12q13.
Identifier: DOID:0111189
Synonyms: distal muscular dystrophy 3; distal myopathy type 3; FINNISH UPPER LIMB-ONSET DISTAL MYOPATHY; MPD3
Parent terms: is a autosomal dominant disease; is a distal myopathy
